establishment or maintenance of actin cytoskeleton polarity
Bos taurus, Gene Ontology annotations

Any cellular process that results in the specification, formation or maintenance of polarized actin-based cytoskeletal structures.

Identifier: GO:0030950
Parent terms: is a actin cytoskeleton organization; is a establishment or maintenance of cytoskeleton polarity
Aspect: biological process
Evidence codes: IEA electronic annotation; ISS sequence or structural similarity

Genes annotated directly (3):
- AQP1 (aquaporin 1): involved in, ISS
- A0AAF6YHR7: involved in, IEA
- ARHGAP35 (Rho GTPase activating protein 35): involved in, IEA
